# Increased Keratinocyte Apoptosis MP:0009580

Organism: Mus musculus
Source: Enrichr library MGI Mammalian Phenotype Level 4 2024
Set type: genes associated with a phenotype
Resource: http://www.informatics.jax.org/

Genes (9):
Pkp3 Prdx1 Cebpb Ikbkg Esr2 Sharpin Klf10 Ppard Lgals7
